Organism: Homo sapiens
Source: Harmonizome dataset GeneRIF Biological Term Annotations
Set type: biological term
Association: gene-biological term associations from literature-supported statements describing functions of genes
Measurement: association by literature curation

Genes (55):
ABO, ADAMTS13, ADAMTS5, ADRA2A, ANO2, ANTXR2, ANXA2, CALM1, CD34, CD40LG, CLEC4M, COCH, COL28A1, COL2A1, CXCL8, EDN1, F10, F2, F7, F8, GP1BA, HBA1, IL17A, ITGA2, ITGA2B,
ITGB1, ITGB3, KDR, LDLR, LRP1, LRP2, LRPAP1, MAPK1, MAPK14, MYLK, NFYA, NOS3, P2RY12, PECAM1, PLA2G2A, PLD1, PTEN, SELE, SELP, SH3GL2, STX2, STXBP5, THBS1, TLR4, VLDLR,
VWA1, VWA2, VWF, XRCC6, YWHAZ

Gene list: willebrand
